Organism: Drosophila melanogaster
Source: Gene Ontology annotations
Aspect: biological process
Evidence codes: IDA direct assay

Genes annotated directly (1):
- Mpv17 (Mitochondrial inner membrane protein MPV17): involved in, IDA PMID:37810222

GO term: uridine transmembrane transport
The directed movement of uridine, uracil riboside, across a lipid bilayer, by means of some agent such as a transporter or pore.
Identifier: GO:0015862
Parent terms: is a pyrimidine nucleoside transport; is a pyrimidine-containing compound transmembrane transport; is a nucleoside transmembrane transport
